Relations of Homo sapiens PFDN6 in curated interaction databases, through Pathway Commons

PFDN6 interacts with ACTB (BioGRID/HPRD) [PMID 14634002, 35271311]; ACTC1 (BioGRID) [PMID 30890647]; ACTR1A (BioGRID) [PMID 34079125]; ACTR3 (BioGRID) [PMID 34079125]; AIMP2 (IntAct/BioGRID) [PMID 32296183]; ALK (IntAct/BioGRID) [PMID 35384245]; ARHGEF39 (IntAct/BioGRID) [PMID 32203420]; ASNSD1 (BioGRID) [PMID 35271311]; B4GALT2 (IntAct/BioGRID) [PMID 21988832]; BAP1 (BioGRID) [PMID 35446349]; BTRC (BioGRID) [PMID 25900982]; CCHCR1 (IntAct/BioGRID) [PMID 32296183]; CDC73 (BioGRID) [PMID 24981860]; CEBPG (IntAct/BioGRID) [PMID 32296183]; COP1 (BioGRID) [PMID 37689310]; CRCP (BioGRID) [PMID 24981860]; CSF1R (BIND) [PMID 16007221]; CST1 (BioGRID) [PMID 36369321]; CSTF2 (BioGRID) [PMID 26344197]; CUL3 (BioGRID) [PMID 35563538]; DCAF11 (BioGRID) [PMID 37689310]; DCAF12 (BioGRID) [PMID 37689310]; DCAF13 (BioGRID) [PMID 37689310]; DCAF4 (BioGRID) [PMID 37689310]; DCAF4L1 (BioGRID) [PMID 33961781].
PFDN6 interacts with DCAF5 (IntAct/BioGRID) [PMID 26186194, 28514442, 33961781]; DCAF6 (BioGRID) [PMID 37689310]; DCAF7 (IntAct/BioGRID) [PMID 27705803, 35016035, 37689310]; DDTL (BioGRID) [PMID 22939629]; DEFB123 (BioGRID) [PMID 33961781]; DNAAF10 (BioGRID) [PMID 24981860, 28561026]; DNAJC11 (BioGRID) [PMID 33957083]; DUSP9 (BioGRID) [PMID 27432908]; DYNC1I1 (BioGRID) [PMID 28718761]; DYNC1I2 (BioGRID) [PMID 28718761, 34079125]; E2F4 (BioGRID) [PMID 35253629]; EEF1AKMT3 (BioGRID) [PMID 23349634]; EGLN3 (BioGRID) [PMID 26972000]; ERCC8 (BioGRID) [PMID 29531219, 37689310]; EWSR1 (BioGRID) [PMID 24999758]; FBXO2 (IntAct/BioGRID) [PMID 32296183]; FBXW5 (BioGRID) [PMID 37689310]; FBXW8 (BioGRID) [PMID 37689310]; FGFR3 (IntAct) [PMID 32814053]; FHIP1A (IntAct) [PMID 34882091]; FZR1 (BioGRID) [PMID 33306668]; GMFB (BioGRID) [PMID 26344197]; GNB2 (IntAct/BioGRID) [PMID 28514442, 33961781, 37689310]; GRK6 (IntAct/BioGRID) [PMID 32707033]; GRWD1 (BioGRID) [PMID 37689310].
PFDN6 interacts with HDAC1 (IntAct/BioGRID) [PMID 23752268, 24981860]; HDAC4 (BioGRID) [PMID 27684187]; HMGXB3 (BIND) [PMID 16007221]; HNF4A (BIND) [PMID 14988562]; HNRNPH1 (BioGRID) [PMID 26760575]; IGBP1 (BioGRID) [PMID 22939629]; KANK2 (IntAct/BioGRID) [PMID 32296183]; KATNB1 (BioGRID) [PMID 37689310]; KIF21B (BioGRID) [PMID 35271311]; KIFC3 (IntAct/BioGRID) [PMID 32296183]; KRTAP13-3 (BioGRID) [PMID 33961781]; KSR2 (IntAct/BioGRID) [PMID 32707033]; MAGEB4 (IntAct/BioGRID) [PMID 32296183]; MAP2K7 (IntAct/BioGRID) [PMID 32707033]; MAP3K3 (IntAct) [PMID 14743216]; MAPK6 (IntAct/BioGRID) [PMID 26972000]; MAPK7 (IntAct/BioGRID) [PMID 23602568, 31980649, 32707033]; MAPT (IntAct) [PMID 26269332, 35063084]; MAX (BIND) [PMID 12808131]; MBD3 (IntAct/BioGRID) [PMID 32296183]; MDM2 (IntAct) [PMID 20195357]; MOB3C (BioGRID) [PMID 37536630]; MST1R (IntAct/BioGRID) [PMID 35384245]; MYC (BioGRID) [PMID 35013218]; MYCN (BioGRID) [PMID 35013218].
PFDN6 interacts with NAA10 (HPRD) [PMID 19480662]; NAA11 (HPRD) [PMID 16638120]; NEK10 (IntAct/BioGRID) [PMID 32707033]; NR3C1 (BioGRID) [PMID 31182584]; NUBP2 (BioGRID) [PMID 22939629]; NUP43 (BioGRID) [PMID 26912792]; PCGF3 (IntAct/BioGRID) [PMID 27705803]; PDRG1 (BioGRID) [PMID 24981860, 35271311]; PEX7 (BioGRID) [PMID 33961781]; PFDN1 (BioGRID/HPRD) [PMID 14634002, 22939629, 24981860, 26344197, 33961781, 35271311]; PFDN2 (BioGRID/HPRD) [PMID 14634002, 22939629, 24981860, 26344197, 33961781, 35271311]; PFDN4 (IntAct/BioGRID/HPRD) [PMID 14634002, 22939629, 24981860, 26344197, 28514442, 33961781 and 1 more]; PFDN5 (BioGRID/HPRD) [PMID 14634002, 22939629, 24981860, 26344197, 35271311]; PIH1D1 (BioGRID) [PMID 24981860, 31738558, 33961781]; POC1A (IntAct/BioGRID) [PMID 26638075]; POC1B (IntAct/BioGRID) [PMID 26638075, 37689310]; POLR1A (IntAct/BioGRID) [PMID 24981860, 26496610]; POLR1B (BioGRID) [PMID 24981860]; POLR1C (BioGRID) [PMID 24981860, 35271311]; POLR1D (BioGRID) [PMID 24981860, 35271311]; POLR1E (BioGRID) [PMID 24981860]; POLR1G (BioGRID) [PMID 24981860]; POLR1H (BioGRID) [PMID 24981860]; POLR2B (BioGRID) [PMID 35271311]; POLR2E (IntAct/BioGRID) [PMID 24981860, 35271311].
PFDN6 interacts with POLR2F (BioGRID) [PMID 24981860]; POLR2H (BioGRID) [PMID 35271311]; POLR2K (BioGRID) [PMID 35271311]; POLR2L (BioGRID) [PMID 24981860]; POLR3A (BioGRID) [PMID 24981860]; POLR3B (BioGRID) [PMID 24981860, 35271311]; POLR3D (BioGRID) [PMID 24981860]; POLR3E (IntAct/BioGRID) [PMID 24981860, 26496610]; POLR3H (BioGRID) [PMID 24981860]; POLR3K (BioGRID) [PMID 24981860]; PPP1CA (IntAct/BioGRID) [PMID 27880917, 28330616, 31738558]; PPP1CC (IntAct/BioGRID) [PMID 24366813, 27880917, 28330616, 30344098]; PPP1R3A (BioGRID) [PMID 24366813]; PPP2CB (IntAct/BioGRID) [PMID 19156129]; PPP6R1 (IntAct/BioGRID) [PMID 24255178]; PPP6R2 (IntAct/BioGRID) [PMID 24255178]; PRKACG (IntAct/BioGRID) [PMID 32707033]; PRKAG3 (IntAct/BioGRID) [PMID 31900314, 32707033, 33961781]; PRPF4 (IntAct/BioGRID) [PMID 19615732]; PTGES3 (BioGRID) [PMID 35271311]; PTPN21 (IntAct/BioGRID) [PMID 27880917]; RAC1 (BioGRID) [PMID 31871319]; RAF1 (BioGRID) [PMID 36244648]; RBBP7 (IntAct/BioGRID) [PMID 27705803, 37689310]; RC3H2 (BioGRID) [PMID 30209976].
PFDN6 interacts with RNF43 (BioGRID) [PMID 35676246]; RPAP2 (BioGRID) [PMID 35271311]; RPAP3 (BioGRID) [PMID 17643375, 19450687, 24981860, 31738558, 33961781, 35271311]; RPL10 (BioGRID) [PMID 33961781]; RPL26 (HPRD) [PMID 19480662]; RPRD1B (IntAct/BioGRID) [PMID 32296183]; RPS6KA5 (IntAct/BioGRID) [PMID 32707033]; RUVBL1 (BioGRID) [PMID 35271311]; RUVBL2 (BioGRID) [PMID 17643375, 35271311]; SHLD3 (IntAct) [PMID 29656893]; SKIC2 (BioGRID) [PMID 24981860]; SKIC3 (BioGRID) [PMID 24981860]; SKIC8 (IntAct/BioGRID) [PMID 24981860, 33961781, 37689310]; SLMAP (BioGRID) [PMID 26344197]; SNRNP40 (BioGRID) [PMID 37689310]; SPATA2 (IntAct/BioGRID) [PMID 19615732]; STRADA (IntAct/BioGRID) [PMID 32707033]; TAF1 (BIND) [PMID 12808131]; THAP11 (IntAct/DIP/BioGRID) [PMID 18330356]; TLE2 (BioGRID) [PMID 37689310]; TNPO3 (BioGRID) [PMID 22863883]; TRIM67 (BioGRID) [PMID 36215168]; TTC33 (BioGRID) [PMID 24981860]; TUBA1A (IntAct/BioGRID) [PMID 29568061, 34079125]; TUBA1B (BioGRID) [PMID 35271311].
PFDN6 interacts with TUBA3E (IntAct/BioGRID) [PMID 20360068]; TUBA4A (BioGRID) [PMID 34079125]; TUBB (BioGRID) [PMID 34079125]; TUBB4B (IntAct/BioGRID) [PMID 20360068, 35271311]; TUBG1 (IntAct/BioGRID) [PMID 29568061]; UHMK1 (IntAct/BioGRID) [PMID 32707033]; URI1 (BioGRID) [PMID 23667685, 24981860, 27780869, 31738558, 35271311]; UXT (IntAct/BioGRID) [PMID 24981860, 28514442, 31738558, 33961781, 35271311]; VBP1 (IntAct/BioGRID/HPRD) [PMID 14634002, 22863883, 22939629, 24981860, 26344197, 26496610 and 3 more]; VHL (BioGRID) [PMID 33137104]; VIRMA (BioGRID) [PMID 29507755]; WDR5 (BioGRID) [PMID 37689310]; WDR53 (BioGRID) [PMID 37689310]; WDR82 (BioGRID) [PMID 37689310]; WDTC1 (BioGRID) [PMID 37689310]; WRAP73 (IntAct/BioGRID) [PMID 17353931]; WSB2 (BioGRID) [PMID 37689310]; WWP2 (BioGRID) [PMID 31048545]; XRCC5 (HPRD) [PMID 12145312]; XRCC6 (HPRD) [PMID 12145309]; ZRANB1 (BioGRID) [PMID 35944360].
PFDN6 is in a complex with PDRG1 (IntAct) [PMID 14681455, 31738558]; PFDN1 (IntAct/CORUM) [PMID 12456645, 14634002, 14681455, 31738558, 32699605]; PFDN2 (IntAct/CORUM) [PMID 12456645, 14634002, 14681455, 31738558, 32699605]; PFDN4 (IntAct/CORUM) [PMID 12456645, 14634002, 14681455, 31738558, 32699605]; PFDN5 (IntAct/CORUM) [PMID 12456645, 14634002, 14681455, 31738558, 32699605]; URI1 (IntAct) [PMID 14681455, 31738558]; UXT (IntAct) [PMID 14681455, 31738558]; VBP1 (IntAct/CORUM) [PMID 12456645, 14634002, 14681455, 31738558, 32699605].